# CAG codon-amino acid adaptor activity

Organism: Candida dubliniensis CD36
Source: Gene Ontology annotations
Aspect: molecular function
Evidence codes: ISM sequence model

A triplet codon-amino acid adaptor activity that recognizes a CAG codon.

Genes annotated directly (1):
- tQ(CUG)1: enables, ISM PMID:9023104

Identifier: GO:0033428
Parent terms: is a triplet codon-amino acid adaptor activity
